DDIT3 (DNA damage inducible transcript 3)
Homo sapiens, ChEA3 tissue library, upper GI

Content: genes co-expressed with the factor in samples of this tissue

Co-expressed genes (300):
ATP6V0C, AC093698.1, CCR7, RP4-581O6.1, PIEZO1P2, RP11-511H9.3, ZFAND2A, MTND2P8, RP1-228H13.1, RP1-199J3.5, RP5-890O15.3, HACD1, AC093106.4, CTD-2287O16.1, ELOVL3, ATP8A2P1, AC005776.1, HSPE1P27, RP11-478C6.6, UBE2J2, DDX53, AC010646.3, HIGD2A, BMPR1A, Z97634.3,
PLAGL1, KBTBD11-OT1, RP11-302F12.1, GPX7, RAB38, FNTA, MT-ATP8, WDR19, AC009362.2, CBX1, EIF3EP2, RCAN2, ATP6V0E1, FAM197Y9, RWDD1, OSTF1P1, ZNG1F, ADAMTS2, RPS15, RP11-490D19.8, PKNOX2, STMP1, UBE2V1P1, RP11-589N15.1, RP11-68L18.2,
UBL5, TMEM219, EIF1AX, TUBB4BP6, JAM2, AC015688.3, CTD-2542C24.3, OR10J3, AC079250.1, ZIM2, OR52Z1, GFRAL, DASS-312M4.10, RP11-1099M24.7, SENP2, RP1-136J15.1, MTATP6P24, HSPE1, AFG2A, WDR93, DAMA-236L13.19, XXBAC-BPGBPG24O18.1, SLC27A5, TRIM72, DTL,
CRYBB2P1, SELENOK, SERF2, PPIAP17, SERTAD1, AL662852.1, AL929561.1, BX248413.1, CR388407.1, CR547123.1, CR933783.1, FATE1, TRBJ2-5, FUNDC2, RP11-348M3.2, MRPS28, MTND2P13, PRMT9, CDC26, TRIQK, HOXB8, TFAP2D, CHMP2B, RP11-91I11.1, ARHGAP22,
ZNF639, DUSP2, MRPS24, SMARCE1P2, RP11-206L10.17, MPC2, AC007394.3, U2AF1L4, DMBX1, RP4-799P18.5, HMG20B, RP11-158O16.1, SLITRK4, VEGFD, ISCU, KIAA0825, ATF4P1, ATF4P2, SLC35D4, ITM2A, COLEC11, TOMM22P5, CBX3P4, FMO4, PFDN5,
CSTF1, AHDC1, RP11-435P24.2, EMCN, FTLP15, OST4, RP4-800M22.1, CCNHP1, RP4-785G19.2, ZNF287, RP11-231P20.6, MTCO3P12, IFITM2, CCDC110, RP11-422P24.9, NAA38, RP3-412A9.12, RP11-385D13.1, CISD3, BLOC1S1, ELANE, ING2, RP11-646D13.1, BRMS1L, POLR1G,
RRM2P2, NUP42, HLA-DRB8, LSM5, ATP5MG, THOC7, AC012454.4, ANGPTL1, RP11-58A11.2, AC027612.6, HLA-P, UQCR11, ANAPC10P1, CCNB3, LRTM3, TACC1P1, GFRA2, SLCO1A2, CLEC12B, RP11-323K10.1, PRELID3BP8, RPL24, PRXL2C, RP11-433O3.1, RP11-529H20.3,
RPS27P22, CAMK2B, FKBP2, CRYM, PLD3, GABARAP, RPS26P30, COX7A2, MED19, MT1L, ATP5PFP1, LAGE3, RP11-183C12.1, MUTYH, HDHD5, RP4-765C7.2, PMM2P1, SNURF, IER2, RPS13, ADI1, RP13-444K19.1, METTL23, RPL36AL, F10,
RAC2, UBBP3, GMFG, MIX23, CDKN1C, ATOX1, RPL37P4, MT-CYB, IRF1, CETN3, EMX2, HMGB1P4, ERICH1, ZFP36, PRR13P4, FOSB, TULP2, RARRES2, MAP1LC3C, GCM1, RP1-197J16.1, MRPS16P1, RGS12, NAGS, TRBV2,
ZNF83, MANSC1, CTC-428G20.1, RPL34P31, SLC27A1, YAE1, IGHEP2, CNNM2, AC104843.4, OVOS2P, TUBB4AP1, OSCAR, AP000687.1, ZNF709, SEC61B, PPM1K, CTC-454I21.3, CYCSP35, DLK1, POMP, CTB-23I7.1, HSP90AB7P, COX4I2, C1QTNF7, MRPL41,
COX14, LMOD3, MINAR2, MYDGF, CHST5, GLT8D2, TCEAL9, ALOX12P2, AMN1, ZNF831, LRRC28, NACAP7, CD37, LARP7P2, ANKLE1, ZNF728, PSMB3, COX6CP6, RPS29P12, CTC-421K24.1, FAU, PMEL, AC009474.2, RP11-217O12.1, ZNF253,
CTB-33G10.1, RP3-481F12.1, C1D, SSX7, RAB2B, AC136616.1, TENT5A, MLLT3, NDUFAB1, CNIH4, CIDECP1, RSPO3, NCAPGP2, ZCWPW1, TIMM10, BICC1, RPL26L1, NFKBIA, TRAJ21, RP11-950K24.2, RPS26P2, ARID5B, UQCRH, PPP1R1C, DCUN1D3
